Compound: PROSTAGLANDIN B1
Species: Homo sapiens
Database: Probes & Drugs

Targets (9):
- ALDH1A1 (aldehyde dehydrogenase 1 family member A1): biochemical pActivity 4.5
- HIF1A (hypoxia inducible factor 1 subunit alpha): biochemical pActivity 7.0
- LMNA (lamin A/C): biochemical pActivity 5.6
- POLB (DNA polymerase beta): biochemical pActivity 4.65
- RECQL (RecQ like helicase): biochemical pActivity 5.0
- RORC (RAR related orphan receptor C): biochemical pActivity 5.1
- SLCO2A1 (solute carrier organic anion transporter family member 2A1): cellular pActivity 7.15
- TDP1 (tyrosyl-DNA phosphodiesterase 1): biochemical pActivity 4.25
- TGR: biochemical pActivity 4.3
